Curated Gene Ontology annotations of one organism
Evidence codes: IDA direct assay; ISS sequence or structural similarity

extracellular region (cellular component, GO:0005576)
- far-1 (Fatty-acid and retinol-binding protein 1): located in, IDA PMID:12106870

fatty acid binding (molecular function, GO:0005504)
- far-1: enables, ISS PMID:12106870

retinol binding (molecular function, GO:0019841)
- far-1: enables, ISS PMID:12106870

Organism: Litomosoides sigmodontis
